Organism: Homo sapiens
Source: ChEA3, GTEx co-expression library
Content: the 300 genes whose expression follows the factor's most closely across GTEx samples

Co-expressed genes (300):
CCDC106, SERP2, PIN1, LRRC4B, ARL3, ERI3, CDIP1, HABP4, DCLK2, PPP2R2B, SMIM45, TCEA2, ABHD8, NAT14, TCEAL2, DLL3, FDX2, GNAO1, CHST10, GET1, MT3, BEX4, NGRN, ZNF667-AS1, TCEAL5,
NRSN2, ASPHD1, HSD11B1L, MED29, GDF1, TBCB, PCYT1B, CSPG5, MAP6, DYNLL2, KCNIP1, STK32C, FBXO2, MAP3K10, COPS9, METRN, YJEFN3, STMN3, REEP2, MORN4, C1QTNF4, CTNND2, ARNT2, MIR9-2HG, CASKIN1,
TSR2, LYRM9, NYAP1, HSPBP1, BEX2, SNPH, C18orf32, TMEM121, ATP6V0E2, DEAF1, PIANP, RASL10A, METTL26, MIR9-1HG, ADORA1, LMTK3, EVI5L, NLGN3, CA11, BRD3OS, DLGAP3, DLG4, RIMS4, BRSK1, ADGRB1,
ASPNAT, DPF1, BEX3, CACNG7, NR4A2, VSTM2B, FAM181B, TTYH1, CPNE6, YWHAE, SHISA7, CST3, CCDC92, THRA, HHIPL1, ZNF771, PSD, CTXN1, AMZ2P1, LANCL2, FBLL1, ADGRB2, CTNNA2, KCNK4, ASIC1,
SCD5, RNFT2, SERGEF, JPH3, PLPPR3, PAAF1, PHACTR3, PHYHIPL, LGI1, C1orf122, DNAL1, HCN2, LINC01574, LRP3, ASTN1, TSPAN7, ABI2, CADM2, CCDC85B, BAALC, LINC01122, RUNDC3A, ITPK1, PALM, APC2,
HAGHL, NIM1K, KIF1A, CEP15, CEND1, PANTR1, BEX1, CELF5, CDK5, FXYD7, NPAS3, STOML1, JAKMIP1, FAM169A, FAM168A, TAGLN3, IL17D, KIRREL3, CPE, TMEM9, FOXG1, TCEAL7, UROS, B4GALNT4, MAPK10,
TTBK1, TMEFF1, MRFAP1, BCAN, RNF208, ATAT1, TERF2IP, FAM171B, SYT11, NECAB2, LIN28B-AS1, BRINP1, GAREM2, ANKS1B, CALM2, MLF2, FMN2, ENHO, BAIAP2-DT, FSD1, ELFN2, PPP1R3F, HDDC2, SNX32, POLR3H,
NDP, LINC01114, POU3F3, ARHGEF26-AS1, PDZD4, CHST1, SNTG1, LAGE3, FAIM2, FKBP1B, MMD2, DSCAM, RAB40B, GABBR1, ABHD14A, LOH12CR2, C12orf76, SYT5, GRIK4, GRM3, ZCCHC17, CPT1C, FAM219A, MAP1LC3A, DIPK1C,
AMZ1, LSAMP, TMEM240, GDAP1L1, ACTR3B, OMG, JPH4, SLC25A23, LYPD1, GDI1, GRID1, EHMT2, KCTD17, LINC02123, HDAC11, HDGFL3, NRG3, NRSN1, SLC6A1, CDK5R2, UBE2M, TUSC2, NDRG2, NCAM2, AIFM3,
NICOL1, MAPRE3, SFXN5, HMX1, KBTBD11, GABRA2, NCS1, FRS3, PEA15, TMA7, PNMA1, GRIA3, PLPPR5, APBA1, NCAN, GNAZ, DISP3, GABARAPL2, HAR1B, TFPT, RIPPLY2, PNMA8A, KCNQ2, B4GAT1, MAGI2,
PODXL2, COA5, MLC1, SNN, GDF11, LRRC3B, BEX5, CAMTA1, GDAP1, ADCYAP1R1, PSD2, LHFPL3, WASF3, RAB41, MEGF8, KHDC1, MPP2, PFN2, CPLX1, EPB41L1, PCDH9, ACSL6, SEPTIN3, TMEM132A, NKAIN4,
PPFIA2, PPP2R2C, JAKMIP2, SCG3, KCNF1, POU3F2, SLC35F1, MTSS2, USP11, BMERB1, TMEM179, LRRC4C, WDFY3-AS2, CGREF1, CACNG4, SELENOW, ZIM2-AS1, PLPPR1, NANOS3, LINC00641, CSMD1, CYP46A1, MMP17, TCEAL6, NAA38

Transcription factor: ZNF428 (zinc finger protein 428)
